WAY-274022
Homo sapiens, Probes & Drugs

Targets (4):
- HTT (huntingtin): biochemical pActivity 5.8
- IMPA1 (inositol monophosphatase 1): biochemical pActivity 4.5
- ALDH1A1 (aldehyde dehydrogenase 1 family member A1): biochemical pActivity 4.4
- TSHR (thyroid stimulating hormone receptor): biochemical pActivity 4.5
